Organism: Homo sapiens
Source: Alliance of Genome Resources disease annotations
Evidence codes: IAGP association of genotype and phenotype; IDA direct assay; IEA electronic annotation; IEP expression pattern; IMP mutant phenotype

Associated genes (331):
- C8A: marker via orthology, IEA based on C8a (Rno)
- PLCB1: marker via orthology, IEA based on Plcb1 (Rno)
- PHACTR1: marker via orthology, IEA based on Phactr1 (Rno) | marker, IEP PMID:33460763 | implicated, IAGP PMID:19198609; IAGP PMID:25738804; IAGP PMID:25838425; 1 more
- IL18 (interleukin 18): marker via orthology, IEA based on Il18 (Rno)
- BNIP3: marker via orthology, IEA based on Bnip3 (Rno)
- PROC: marker, IEP PMID:10936861
- PGF: implicated, IDA PMID:22114497 | implicated via orthology, IEA based on Pgf (Rno)
- NLRP3: marker via orthology, IEA based on Nlrp3 (Rno)
- EDNRA (endothelin receptor type A): implicated via orthology, IEA based on Ednra (Rno)
- AK1: marker via orthology, IEA based on Ak1 (Rno)
- EPOR: marker via orthology, IEA based on Epor (Rno)
- MEF2C: implicated via orthology, IEA based on Mef2c (Rno)
- TGFBR2: marker via orthology, IEA based on Tgfbr2 (Rno)
- MAP3K7 (mitogen-activated protein kinase kinase kinase 7): marker via orthology, IEA based on Map3k7 (Rno)
- LAMP2: marker via orthology, IEA based on Lamp2 (Rno)
- TTN: marker via orthology, IEA based on Ttn (Rno)
- GATA4 (GATA binding protein 4): implicated via orthology, IEA based on Gata4 (Rno)
- ISL1: implicated, IDA PMID:29482621
- MMP14: implicated, IDA PMID:16461815 | marker via orthology, IEA based on Mmp14 (Rno)
- LRP8: implicated, IAGP PMID:17847002; IAGP
- REG1B (regenerating family member 1 beta): marker via orthology, IEA based on Reg1a (Rno)
- TGFBR1 (transforming growth factor beta receptor 1): marker via orthology, IEA based on Tgfbr1 (Rno)
- CCL2: implicated via orthology, IEA based on Ccl2 (Rno) | implicated, IAGP PMID:16116069
- GSN: marker, IEP PMID:9142022 | marker via orthology, IEA based on Gsn (Rno)
- SIRT1: marker via orthology, IEA based on Sirt1 (Rno)
- APOE: implicated, IAGP PMID:10090925; IAGP PMID:17217375
- DAB2IP: implicated, IAGP PMID:20622881
- CACYBP (calcyclin binding protein): marker via orthology, IEA based on Cacybp (Rno)
- F13A1: implicated, IAGP PMID:12480694; IAGP
- CAMK2D: marker via orthology, IEA based on Camk2d (Rno)
- KDR: implicated via orthology, IEA based on Kdr (Rno) | implicated, IDA PMID:16698275
- UTS2R: marker via orthology, IEA based on Uts2r (Rno)
- RANBP1: marker via orthology, IEA based on Ranbp1 (Rno)
- ANGPT1: marker via orthology, IEA based on Angpt1 (Rno)
- SLC27A1: marker via orthology, IEA based on Slc27a1 (Rno)
- CRP: marker via orthology, IEA based on Crp (Rno) | marker, IEP PMID:22446866; IEP PMID:9761079
- PTGS2: implicated, IAGP PMID:15138244
- KDM6A: marker via orthology, IEA based on Kdm6a (Rno)
- SFRP2: marker via orthology, IEA based on Sfrp2 (Rno)
- MIR223: marker via orthology, IEA based on Mir223 (Rno)
- BECN1: marker via orthology, IEA based on Becn1 (Rno)
- KCNJ2: implicated via orthology, IEA based on Kcnj2 (Rno)
- IL18BP: implicated, IDA PMID:19805173
- C3: marker via orthology, IEA based on C3 (Rno)
- TXNRD1 (thioredoxin reductase 1): marker via orthology, IEA based on Txnrd1 (Rno)
- MYH7: marker via orthology, IEA based on Myh7 (Rno)
- NGF: marker, IEP PMID:20360245 | implicated, IMP PMID:20360245
- SOD2 (superoxide dismutase 2): marker, IEP PMID:2313102 | marker via orthology, IEA based on Sod2 (Rno)
- IL17A: marker via orthology, IEA based on Il17a (Rno)
- MTOR: implicated via orthology, IEA based on Mtor (Rno)
- SOD3 (superoxide dismutase 3): marker, IEP PMID:14592844 | implicated, IDA PMID:14592844
- CD59: marker via orthology, IEA based on Cd59b (Rno)
- SOCS1: marker via orthology, IEA based on Socs1 (Rno)
- ERBB2: marker via orthology, IEA based on Erbb2 (Rno)
- CYP11B1: implicated via orthology, IEA based on Cyp11b2 (Rno)
- ZEB2: marker via orthology, IEA based on Zeb2 (Rno)
- ADRB2: implicated, IAGP PMID:15520258 | marker via orthology, IEA based on Adrb2 (Rno)
- FIS1: marker via orthology, IEA based on Fis1 (Rno)
- F2: implicated, IAGP PMID:12480694
- ECE1: marker, IEP PMID:9607404
- CAT: marker via orthology, IEA based on Cat (Rno)
- FTO: implicated, IAGP PMID:20031593; IAGP PMID:26772723
- MIR423: implicated, IAGP PMID:38013659
- ACE: marker via orthology, IEA based on Ace (Rno) | implicated, IAGP PMID:7555560
- AGTR1: marker via orthology, IEA based on Agtr1a (Rno) | implicated, IAGP PMID:16061119
- DYRK1A: marker via orthology, IEA based on Dyrk1a (Rno)
- MIR196A2: implicated, IAGP PMID:32799231; IAGP PMID:32092393; IAGP PMID:38013659
- KIF6 (kinesin family member 6): implicated, IAGP PMID:18222354; IAGP PMID:20403483
- RYR1: implicated via orthology, IEA based on Ryr1 (Rno)
- PDGFD: marker via orthology, IEA based on Pdgfd (Rno)
- SMAD2: marker via orthology, IEA based on Smad2 (Rno)
- NCAM1: marker via orthology, IEA based on Ncam1 (Rno)
- HP: implicated, IAGP PMID:2613263; IAGP PMID:3990081
- XRCC3: implicated, IAGP PMID:18712175
- GHRH: implicated via orthology, IEA based on Ghrh (Rno)
- TNFRSF1A: implicated via orthology, IEA based on Tnfrsf1a (Rno)
- SOD1: implicated, IMP PMID:22006090
- CHI3L1: marker, IEP PMID:18480670
- LRP1: implicated, IAGP PMID:12402342
- MYH6: marker via orthology, IEA based on Myh6 (Rno)
- ITIH4: implicated, IDA PMID:10486281
- PPARGC1A: marker, IEP PMID:22087236 | marker via orthology, IEA based on Ppargc1a (Rno)
- SHH: implicated via orthology, IEA based on Shh (Rno)
- CCN2: marker via orthology, IEA based on Ccn2 (Rno)
- IL6: marker via orthology, IEA based on Il6 (Rno)
- VEGFA: marker, IEP PMID:10652191 | implicated via orthology, IEA based on Vegfa (Rno)
- EPAS1: marker via orthology, IEA based on Epas1 (Rno)
- AVPR1A: implicated via orthology, IEA based on Avpr1a (Rno)
- ITGB3: marker via orthology, IEA based on Itgb3 (Rno) | implicated, IAGP PMID:20846430; IAGP PMID:10531147
- IL1B: marker via orthology, IEA based on Il1b (Rno) | implicated via orthology, IEA based on Il1b (Rno)
- MLXIPL: implicated, IAGP PMID:24448738
- OPRD1: implicated via orthology, IEA based on Oprd1 (Rno)
- COL4A1: implicated, IAGP PMID:18077766
- EDN2: marker via orthology, IEA based on Edn2 (Rno)
- PTN: marker via orthology, IEA based on Ptn (Rno)
- HAMP: marker via orthology, IEA based on Hamp (Rno)
- PLAT: implicated, IAGP PMID:11848437; IDA PMID:7994806
- CFL1: implicated via orthology, IEA based on Cfl1 (Rno)
- ATP5F1D: marker via orthology, IEA based on Atp5f1d (Rno)
- MEOX2: marker via orthology, IEA based on Meox2 (Rno)
- GPX1: marker, IEP PMID:14573732
- PLAUR: marker, IEP PMID:12393744 | marker via orthology, IEA based on Plaur (Rno)
- PECAM1: implicated, IAGP PMID:11795274; IAGP PMID:15488875
- CYP2R1: implicated, IAGP PMID:29804528
- MFN2: marker via orthology, IEA based on Mfn2 (Rno)
- DCN: marker via orthology, IEA based on Dcn (Rno)
- TEK: marker via orthology, IEA based on Tek (Rno)
- PCSK2: implicated, IAGP PMID:20036365
- GJA4 (gap junction protein alpha 4): implicated, IAGP PMID:12477941; IAGP PMID:15982495; IAGP PMID:16677656
- NRG1: implicated, IDA PMID:24200746; IDA PMID:27993643 | marker via orthology, IEA based on Nrg1 (Rno)
- TFPI: marker, IEP PMID:14656922 | implicated, IDA PMID:15630488 | marker via orthology, IEA based on Tfpi (Rno)
- CCR3: implicated via orthology, IEA based on Ccr3 (Rno)
- LRPAP1: implicated, IAGP PMID:12394648
- DVL1P1: marker via orthology, IEA based on Dvl1 (Rno)
- VWF: marker via orthology, IEA based on Vwf (Rno)
- TBX3: marker via orthology, IEA based on Tbx3 (Rno)
- ATP5MC2 (ATP synthase membrane subunit c locus 2): marker, IEP PMID:27441480
- LTA: implicated, IAGP; IAGP PMID:23398946; IAGP PMID:12426569
- MAP3K5: implicated via orthology, IEA based on Map3k5 (Rno)
- S100B: marker via orthology, IEA based on S100b (Rno)
- TXN: marker, IEP PMID:14677813
- CD36: implicated via orthology, IEA based on Cd36 (Rno)
- IL6R: marker via orthology, IEA based on Il6r (Rno)
- PDE5A: implicated via orthology, IEA based on Pde5a (Rno)
- CXCL12: marker via orthology, IEA based on Cxcl12 (Rno)
- ANXA5 (annexin A5): marker via orthology, IEA based on Anxa5 (Rno) | implicated, IAGP PMID:12200370 | marker, IEP PMID:8814351
- FGF1: implicated, IDA PMID:24200746
- BIRC5: marker via orthology, IEA based on Birc5 (Rno)
- REN: marker, IEP PMID:1759997
- MAPK1: implicated via orthology, IEA based on Mapk1 (Rno)
- AHSG: marker, IEP PMID:19029462
- F12 (coagulation factor XII): implicated, IAGP PMID:16411408
- GJA5: marker via orthology, IEA based on Gja5 (Rno)
- ADIPOQ: marker via orthology, IEA based on Adipoq (Rno)
- INHBA: marker via orthology, IEA based on Inhba (Rno)
- APOA1: marker via orthology, IEA based on Apoa1 (Rno) | implicated, IDA PMID:20176799
- BDKRB2: marker via orthology, IEA based on Bdkrb2 (Rno)
- MIR499A: implicated, IAGP PMID:32092393
- TNFRSF14: marker via orthology, IEA based on Tnfrsf14 (Rno)
- OPA1: marker via orthology, IEA based on Opa1 (Rno)
- CCNA2: marker via orthology, IEA based on Ccna2 (Rno)
- RORA: marker, IEP PMID:29399125
- DAB2: implicated via orthology, IEA based on Dab2 (Rno)
- SERPINE1: implicated, IAGP PMID:12477941 | implicated via orthology, IEA based on Serpine1 (Rno)
- DVL1: marker via orthology, IEA based on Dvl1 (Rno)
- ADAMTS1: marker via orthology, IEA based on Adamts1 (Rno)
- ADRA2B: implicated, IAGP PMID:12535806
- ITGA2: implicated, IAGP PMID:10194421; IAGP PMID:16697311
- MIF: marker, IEP PMID:11589847 | marker via orthology, IEA based on Mif (Rno)
- H19: implicated via orthology, IEA based on H19 (Rno)
- NOS3: implicated, IAGP PMID:11903359; IAGP PMID:12362496; IMP PMID:17637430; 1 more | implicated via orthology, IEA based on Nos3 (Rno)
- TGFB2: marker via orthology, IEA based on Tgfb2 (Rno)
- LCAT: implicated via orthology, IEA based on Lcat (Rno)
- ICAM1: marker via orthology, IEA based on Icam1 (Rno)
- CIITA: implicated, IAGP PMID:15821736
- MDH2: implicated via orthology, IEA based on Mdh2 (Rno)
- TNFRSF1B: marker via orthology, IEA based on Tnfrsf1b (Rno)
- MMP9: marker, IEP PMID:15118287 | implicated via orthology, IEA based on Mmp9 (Rno) | implicated, IAGP PMID:17893005
- EGLN3: marker via orthology, IEA based on Egln3 (Rno)
- WRN: implicated, IAGP PMID:9021029
- HIF1A: marker via orthology, IEA based on Hif1a (Rno) | implicated, IMP PMID:15999059
- RAD50: implicated via orthology, IEA based on Rad50 (Rno)
- AGT: implicated via orthology, IEA based on Agt (Rno) | implicated, IAGP PMID:17299437; IAGP PMID:11393670
- NPR1: implicated, IAGP PMID:14646971
- JAK2: implicated via orthology, IEA based on Jak2 (Rno)
- CSNK2A3 (casein kinase 2 alpha 3): marker via orthology, IEA based on Csnk2a1 (Rno)
- BRINP3 (BMP/retinoic acid inducible neural specific 3): implicated, IAGP PMID:18430236
- ABCB1: implicated, IAGP PMID:25217066
- MIR30E: marker via orthology, IEA based on Mir30e (Rno)
- EDN1: marker via orthology, IEA based on Edn1 (Rno) | marker, IEP PMID:17893002
- KCNN4: implicated, IAGP PMID:19644414
- PLAU: implicated, IMP PMID:17653104; IAGP PMID:20518747 | marker via orthology, IEA based on Plau (Rno)
- SPP1: implicated, IDA PMID:12939547
- MMP1: implicated, IAGP PMID:16210545; IDA PMID:15009768; IMP PMID:19797822 | marker via orthology, IEA based on Mmp1 (Rno)
- NPPB: implicated, IDA PMID:17639095 | marker via orthology, IEA based on Nppb (Rno)
- ALDH2: implicated, IAGP PMID:12452318
- GPT: marker via orthology, IEA based on Gpt (Rno)
- PON1: implicated, IAGP PMID:10610741; IAGP PMID:10978258
- FABP3: marker, IEP PMID:8326460
- NFKBIA: marker via orthology, IEA based on Nfkbia (Rno)
- TREM1: implicated via orthology, IEA based on Trem1 (Rno) | marker, IEP PMID:25840803
- SELP: marker via orthology, IEA based on Selp (Rno) | marker, IEP PMID:21162967; IEP PMID:17391113 | implicated, IAGP PMID:12165563
- HADH: marker via orthology, IEA based on Hadh (Rno)
- TNNT2: marker, IEP PMID:15226628
- MIR30A: implicated via orthology, IEA based on Mir30a (Rno)
- VEGFB: implicated, IMP PMID:17975666
- ITGB1: implicated via orthology, IEA based on Itgb1 (Rno)
- MESP1: implicated, IMP PMID:32550911
- TNFSF11: marker, IEP PMID:18298349
- IGF1: marker via orthology, IEA based on Igf1 (Rno) | implicated, IAGP PMID:16635594
- SMAD4: marker via orthology, IEA based on Smad4 (Rno)
- MIR208A: marker via orthology, IEA based on Mir208a (Rno)
- APOA4: implicated, IAGP PMID:7958503
- CSNK2B (casein kinase 2 beta): marker via orthology, IEA based on Csnk2b (Rno)
- EDNRB (endothelin receptor type B): implicated via orthology, IEA based on Ednrb (Rno)
- MMP2: marker via orthology, IEA based on Mmp2 (Rno)
- ANGPT2: marker via orthology, IEA based on Angpt2 (Rno)
- RETN: marker, IEP PMID:18997620
- NLK: marker via orthology, IEA based on Nlk (Rno)
- SPARC: marker via orthology, IEA based on Sparc (Rno)
- FGB: implicated, IAGP PMID:9437197
- SRSF1: implicated via orthology, IEA based on Srsf1 (Rno)
- CASP1 (caspase 1): marker via orthology, IEA based on Casp1 (Rno)
- KLK1: implicated, IAGP PMID:17022964
- CASP3 (caspase 3): marker via orthology, IEA based on Casp3 (Rno)
- LGALS2: implicated, IAGP PMID:15129282; IAGP
- OPRK1: implicated via orthology, IEA based on Oprk1 (Rno)
- IL10: implicated, IAGP PMID:15466015
- TBX5 (T-box transcription factor 5): implicated via orthology, IEA based on Tbx5 (Rno)
- CYBA: marker via orthology, IEA based on Cyba (Rno)
- COL6A2 (collagen type VI alpha 2 chain): marker, IEP PMID:29399125
- FGA: marker via orthology, IEA based on Fga (Rno)
- DAG1: implicated via orthology, IEA based on Dag1 (Rno)
- GCH1: marker via orthology, IEA based on Gch1 (Rno)
- GCLC: implicated, IAGP PMID:12598062; IAGP
- CD14: implicated, IAGP PMID:14587643; IAGP PMID:10195920
- GSK3B: implicated via orthology, IEA based on Gsk3b (Rno)
- CD40LG (CD40 ligand): marker, IEP PMID:17635572
- CDKN1B: implicated via orthology, IEA based on Cdkn1b (Rno)
- ACE2: implicated via orthology, IEA based on Ace2 (Rno)
- GH1: implicated, IDA PMID:12500159
- GSR: marker via orthology, IEA based on Gsr (Rno)
- GP1BA: implicated, IAGP PMID:15269835
- HMGB1: implicated via orthology, IEA based on Hmgb1 (Rno)
- ATG7: marker via orthology, IEA based on Atg7 (Rno)
- BCL2L1: implicated via orthology, IEA based on Bcl2l1 (Rno)
- HMOX1: marker via orthology, IEA based on Hmox1 (Rno)
- PAPPA: implicated, IAGP PMID:17700210
- ERBB4: marker via orthology, IEA based on Erbb4 (Rno)
- C7: marker via orthology, IEA based on C7 (Rno)
- GP6: implicated, IAGP PMID:11571236; IAGP PMID:12417295; IMP PMID:22814400
- UTS2 (urotensin 2): marker via orthology, IEA based on Uts2 (Rno)
- VCAN (versican): marker via orthology, IEA based on Vcan (Rno)
- TNF: marker via orthology, IEA based on Tnf (Rno)
- ADRB1: implicated via orthology, IEA based on Adrb1 (Rno)
- BDKRB1: marker via orthology, IEA based on Bdkrb1 (Rno)
- COL6A3: implicated, IAGP PMID:30226566
- COL1A1: marker via orthology, IEA based on Col1a1 (Rno)
- ALOX5AP: implicated, IAGP PMID:14770184
- RBP4: marker, IEP PMID:25142320
- PRKD1: marker via orthology, IEA based on Prkd1 (Rno)
- CARD16: marker via orthology, IEA based on Casp1 (Rno)
- F5 (coagulation factor V): implicated, IAGP PMID:15131548
- MDK: marker via orthology, IEA based on Mdk (Rno)
- VDAC2: implicated via orthology, IEA based on Vdac2 (Rno)
- SLPI (secretory leukocyte peptidase inhibitor): marker via orthology, IEA based on Slpi (Rno)
- CLU: implicated, IDA PMID:20854280
- PLCB3 (phospholipase C beta 3): marker via orthology, IEA based on Plcb3 (Rno)
- CYBB: marker via orthology, IEA based on Cybb (Rno)
- TNFRSF11B: marker, IEP PMID:15926884
- MX1: marker, IEP PMID:29399125
- CSF2: implicated via orthology, IEA based on Csf2 (Rno)
- NR1H3: implicated, IAGP PMID:21903943
- C1QTNF6 (C1q and TNF related 6): marker via orthology, IEA based on C1qtnf6 (Rno)
- EGLN1: marker via orthology, IEA based on Egln1 (Rno)
- HFE: implicated, IAGP PMID:10491370
- MGP: implicated, IAGP PMID:11073842
- CASR: marker via orthology, IEA based on Casr (Rno)
- CTSB: marker via orthology, IEA based on Ctsb (Rno)
- FN1 (fibronectin 1): marker via orthology, IEA based on Fn1 (Rno)
- PTGIS: implicated, IAGP PMID:19046748; IAGP PMID:12040339; IAGP PMID:19040046; 1 more
- PEBP1: marker via orthology, IEA based on Pebp1 (Rno)
- EPO: implicated, IDA PMID:21415704
- CCN1: marker, IEP PMID:34597881
- MIR145: implicated via orthology, IEA based on Mir145 (Rno)
- SIRT3: marker via orthology, IEA based on Sirt3 (Rno)
- AIMP1: marker via orthology, IEA based on Aimp1 (Rno)
- CAV3: marker via orthology, IEA based on Cav3 (Rno)
- SDC4: marker, IEP PMID:11372670
- MAP1LC3A (microtubule associated protein 1 light chain 3 alpha): marker via orthology, IEA based on Map1lc3a (Rno)
- G6PD: marker via orthology, IEA based on G6pd (Rno)
- MT-ND2: implicated, IAGP PMID:15262184
- CCR2: implicated, IAGP PMID:12853162; IAGP PMID:12719858
- AGER: implicated, IAGP PMID:16728681 | marker via orthology, IEA based on Ager (Rno)
- THBS1: marker via orthology, IEA based on Thbs1 (Rno)
- KCNK2: marker via orthology, IEA based on Kcnk2 (Rno)
- LPA: implicated, IAGP PMID:18775538
- OLR1: implicated, IAGP PMID:12646194; IAGP
- TNC: marker via orthology, IEA based on Tnc (Rno)
- SDC1 (syndecan 1): marker via orthology, IEA based on Sdc1 (Rno)
- CYP1B1: implicated via orthology, IEA based on Cyp1b1 (Rno)
- TLR4: implicated, IAGP PMID:18549840; IAGP PMID:15864121
- SLC27A6: marker via orthology, IEA based on Slc27a6 (Rno)
- NOS2: marker via orthology, IEA based on Nos2 (Rno)
- PLN (phospholamban): implicated via orthology, IEA based on Pln (Rno)
- CYP2J2: implicated, IAGP PMID:17126841
- PLA2G7: marker, IEP PMID:19644070
- MMP3: implicated, IAGP PMID:15467919
- AKT1: marker, IEP PMID:20467748 | implicated via orthology, IEA based on Akt1 (Rno)
- LPL: implicated, IAGP PMID:18823627
- EPHB1: marker via orthology, IEA based on Ephb1 (Rno)
- APOH: implicated via orthology, IEA based on Apoh (Rno) | implicated, IDA PMID:15322656
- PPARA: implicated, IAGP PMID:18549840
- MAPK8: marker via orthology, IEA based on Mapk8 (Rno)
- C8B: marker via orthology, IEA based on C8b (Rno)
- ITGA3: marker via orthology, IEA based on Itga3 (Rno)
- IL4R: marker via orthology, IEA based on Il4r (Rno)
- LIPG: implicated, IAGP PMID:17526978
- ANG: implicated, IMP PMID:18462761
- HSD11B2: marker via orthology, IEA based on Hsd11b2 (Rno)
- ADD1: implicated, IAGP PMID:17082469
- F7: implicated, IAGP PMID:16116695; IAGP PMID:9420338; IAGP | marker, IEP PMID:7495060
- CSNK2A1: marker via orthology, IEA based on Csnk2a1 (Rno)
- HGF: marker, IEP PMID:12419930 | implicated, IDA PMID:16570015
- APEX1: implicated, IAGP PMID:18712175
- CCL5: marker via orthology, IEA based on Ccl5 (Rno)
- TRPV1: implicated via orthology, IEA based on Trpv1 (Rno)
- CS: implicated via orthology, IEA based on Cs (Rno)
- MMP13: implicated via orthology, IEA based on Mmp13 (Rno)
- MIR143: marker via orthology, IEA based on Mir143 (Rno)
- REG1A: marker via orthology, IEA based on Reg1a (Rno)
- NFE2L2: implicated via orthology, IEA based on Nfe2l2 (Rno)
- CTLA4: implicated, IAGP PMID:17652883
- HSPD1: marker via orthology, IEA based on Hspd1 (Rno)
- COL3A1: marker via orthology, IEA based on Col3a1 (Rno)
- IGF1R: marker via orthology, IEA based on Igf1r (Rno)
- YBX1: marker via orthology, IEA based on Ybx1 (Rno)
- MTHFR: implicated, IAGP PMID:10090925; IAGP PMID:19272686
- F3: marker via orthology, IEA based on F3 (Rno)
- POSTN: marker via orthology, IEA based on Postn (Rno)
- CSF3: implicated, IDA PMID:15639484
- TNFSF4: implicated, IAGP PMID:15750594; IAGP
- FZD2: marker via orthology, IEA based on Fzd2 (Rno)
- FGG: marker via orthology, IEA based on Fgg (Rno)
- RPS6KB1: marker via orthology, IEA based on Rps6kb1 (Rno)
- TGFB1: marker via orthology, IEA based on Tgfb1 (Rno) | implicated, IAGP PMID:16543493
- FOS: marker via orthology, IEA based on Fos (Rno)
- UBD: implicated via orthology, IEA based on Ubd (Rno)
- NPPA: implicated, IAGP PMID:12514664 | marker via orthology, IEA based on Nppa (Rno)
- FLT1: marker via orthology, IEA based on Flt1 (Rno)
- GJA1: implicated via orthology, IEA based on Gja1 (Rno)

Associated genes: implicated, IAGP (6):
- ESR1 (estrogen receptor 1)
- MEF2A (myocyte enhancer factor 2A)
- GCLM (glutamate-cysteine ligase modifier subunit)
- MIAT
- LRP6 (LDL receptor related protein 6)
- PSMA6 (proteasome 20S subunit alpha 6)

Shown not to apply (20):
- APOA4 : not implicated, IAGP PMID:10428310
- LRP8 : not implicated, IAGP PMID:18592168
- CIITA : not implicated, IAGP PMID:17183695
- PHACTR1 : not implicated, IAGP PMID:33460763
- LTA : not implicated, IAGP PMID:15175864
- ALOX5AP : not implicated, IAGP PMID:19046748
- ADD1 : not implicated, IAGP PMID:16420563
- APOA1 : not implicated, IAGP PMID:10428310
- PECAM1 : not implicated, IAGP PMID:15265022
- ITGA2 : not implicated, IAGP PMID:15227729
- ITGB3 : not implicated, IAGP PMID:9716140
- APOC3 (apolipoprotein C3): not implicated, IAGP PMID:10428310
- F5 : not implicated, IAGP PMID:10590188
- ANXA5 : not implicated, IAGP PMID:16025836
- CD14 : not implicated, IAGP PMID:17436151
- GP6 : not implicated, IAGP PMID:20723028
- TH (tyrosine hydroxylase): not implicated, IAGP PMID:16139102
- KIF6 : not implicated, IAGP PMID:19371834; IAGP PMID:20927332; IAGP PMID:26997531
- HFE : not implicated, IAGP PMID:12850485
- AGTR1 : not implicated, IAGP PMID:9857918

Further genes annotated to more specific terms (35):
- IKBKG (inhibitor of nuclear factor kappa B kinase regulatory subunit gamma)
- SERPING1 (serpin family G member 1)
- ITGAM (integrin subunit alpha M)
- FGD5-AS1 (FGD5 antisense RNA 1)
- IFNG (interferon gamma)
- MIR21 (microRNA 21)
- IL33R (interleukin 33 receptor)
- CACNG4 (calcium voltage-gated channel auxiliary subunit gamma 4)
- DRAM1 (DNA damage regulated autophagy modulator 1)
- MT-CO2 (mitochondrially encoded cytochrome c oxidase II)
- IFNGR2 (interferon gamma receptor 2)
- MIR126 (microRNA 126)
- PPBP (pro-platelet basic protein)
- SDHB (succinate dehydrogenase complex iron sulfur subunit B)
- BAX (BCL2 associated X, apoptosis regulator)
- ZEB1 (zinc finger E-box binding homeobox 1)
- MIR17 (microRNA 17)
- PTEN (phosphatase and tensin homolog)
- PF4V1 (platelet factor 4 variant 1)
- MIR146A (microRNA 146a)
- PF4 (platelet factor 4)
- TBX1 (T-box transcription factor 1)
- DSC2 (desmocollin 2)
- RIT2 (Ras like without CAAX 2)
- GATA5 (GATA binding protein 5)
- RHOA (ras homolog family member A)
- SQSTM1 (sequestosome 1)
- CASP7 (caspase 7)
- NDUFB5 (NADH:ubiquinone oxidoreductase subunit B5)
- PLCG1 (phospholipase C gamma 1)
- MIR155 (microRNA 155)
- GPX3 (glutathione peroxidase 3)
- IL33 (interleukin 33)
- IL4 (interleukin 4)
- ARHGAP17 (Rho GTPase activating protein 17)

Disease: myocardial infarction
A coronary artery disease characterized by myocardial cell death (myocardial necrosis) due to prolonged ischaemia.
Identifier: DOID:5844
Synonyms: Cardiovascular Stroke; cardiovascular strokes; heart attack; Heart Attacks; LRP8-RELATED CONDITION; Myocardial Infarct
Parent terms: is a coronary artery disease; is a Myocardial Ischemia
Child terms with annotated genes: anterolateral myocardial infarction (1); acute myocardial infarction (50)
